# fluoride transmembrane transporter activity

Organism: Candida albicans SC5314
Source: Gene Ontology annotations
Aspect: molecular function
Evidence codes: IBA biological aspect of ancestor

Enables the transfer of fluoride from one side of a membrane to the other.

Genes annotated directly (1):
- CAALFM_C700270WA (fluoride transporter): enables, IBA

Identifier: GO:1903425
Parent terms: is a monoatomic anion transmembrane transporter activity
